GO term: negative regulation of cell size
Species: Bos taurus
Database: Gene Ontology annotations
Description: Any process that reduces cell size.
Identifier: GO:0045792
Synonyms: down regulation of cell size; down-regulation of cell size; downregulation of cell size
Parent terms: is a regulation of cell size
Aspect: biological process
Evidence codes: IEA electronic annotation

Genes annotated directly: involved in, IEA (4):
CAV3, AKT1S1, DEPTOR, RHOA
